Organism: Homo sapiens
Source: ChEA3 tissue library, fibroblast
Content: genes co-expressed with the factor in samples of this tissue

Co-expressed genes (300):
FSIP2, NOPCHAP1, B4GALNT2, INTU, PARP15, TMEM182, FRK, CFAP69, FAM228B, KYNU, PCDHA4, CCDC125, TMEM212, ZC3H11D, ATP10B, ADAMTSL3, FAM241A, ERVW-1, KIAA1328, CYSLTR1, WDPCP, ATP9B, SULT1B1, UNC80, AL023806.1,
ASB3, REL, KLRD1, ORC4, KCNB1, ODF2L, EYS, ZNF471, GADL1, HLA-DQA1, TPH2, MYLK3, MYORG, CLN5, PGM5P2, RP11-153M7.3, KPNA5, HERC2P5, CCDC122, CFAP54, HERC2P8, L2HGDH, SFT2D2, C4BPB, MIPOL1,
REXO1L1P, HTN1, ACOT11, ADAM32, ASTN2, AKR1B15, FTO, OPHN1, MORC4, BLOC1S6, TMEM45A, NEDD4, STK33, CFLAR, VMP1, ANKRD36BP2, TBC1D8B, TRAPPC3L, STARD8, FBXO15, SMAD2, RDH16, CYP3A5, MBD5, C4orf36,
HELB, RP11-9J18.1, GLIPR1L2, RP11-10O17.1, AC008072.1, RPAP2, DPY19L2P2, SERPINA10, IGFL4, EPB41L4A, METTL21A, XKR9, CYB5R4, ZSCAN30, SMG1P1, HAPSTR1, RP11-536C10.3, EFHC1, ZNF562, MTRFR, RP11-307A17.2, GNRHR2, AGO3, CHP2, RP11-437B10.1,
TCAF2, GSG1, ZNF519, INO80C, SLC2A3P4, LDHAL6CP, ARHGAP15, FAM221A, CCDC144A, LRIG2, FCRL5, COL28A1, FAM47E, RPS6KA5, SLFN12L, RP11-484L7.2, C15orf40, ACSM2A, POU2AF1, SPDYE16, DNM1P51, AC004813.1, PDE6A, NAIP, ETF1P2,
GYG2P1, MED9, AL136097.1, HTRA4, ZNF506, SPATA6L, ZNF280D, ZNF670-ZNF695, WHAMMP3, RP11-193I22.2, XRCC2, TTC7B, IKZF3, SPTLC3, CYP46A1, SCART1, LINC02898, BAZ2B, PDHA1P1, SZT2, EPPIN, KLHL33, NXNL2, MCF2L2, MAB21L3,
TBC1D32, RASEF, HERC2P9, HLA-L, TRA2B, ASPA, RP11-98J23.1, ORC6, CRYBB2P1, MEGF11, ALG11, GOLGA2P5, SACK1F, TNFRSF9, RICTOR, AK3P5, SMG1P3, USP49, CDC42EP3P1, WDFY2, CNKSR3, ZNF793, GOSR1, IYD, ZNF445,
AL590235.1, RP11-308D16.2, TRIM52, ANKLE1, ABI2, ADGRG2, TUBB3P2, RP11-397P13.6, OTUD7B, STARD9, TOGARAM2, ZNF814, HDAC9, ZNF264, CHD2, ZBTB37, SMG1, PPIP5K2, ZDHHC15, RP11-504P24.3, AC073333.1, ZNF587, GPATCH2L, YOD1, CECR7,
CTCFL, WTIP, CEP95, SHPRH, WHAMMP2, C12orf76, ARID1B, AC017081.1, AC017081.3, EPC1, FGF13, FRYL, FAM204CP, LCOR, RYKP1, POTEC, ZNF207, C2orf81, NIBAN3, AP002962.1, SRGAP1, RP5-1000K24.2, UGT8, CCDC30, TNRC6B,
TSSC2, KIR3DX1, MTCO1P29, RP11-192H23.4, RP11-635N19.2, TMC2, NTRK3, DYNAP, RSRC2, MAPKAPK5, RP11-646I6.3, NFKBIZ, MPV17L, HNRNPRP1, SRD5A1, CFAP107, NOS1, CAPS2, CCDC169, TCF4, KLF8, AP000769.1, MTO1, SLC14A2, CLK4,
KANSL1, AC109486.1, RP11-445J14.1, LRRTM4, TECRL, PDE12, GK5, BNIP3P8, ZBTB25, ERVFRD-1, RP11-17E4.1, TYW5, WDR72, NHLRC2, HMGB3P21, DNTTIP2, TMPPE, CTD-2554C21.2, MARCHF1, RABGAP1L, ZNF451, TCTN1, SPATA31G1, ANKRD20A19P, KANK1,
LRCH3, SLC25A39P1, RC3H1, PRRG4, DELEC1, EID3, RP11-526A4.1, RP11-74M13.4, ZNF26, RRN3P1, AAK1, PACRGL, CDKAL1, AC009060.1, MYO9A, SHISA9, RBM7, MGAT4C, CA5A, RP11-848G14.5, RP11-39E3.4, ZNF674, TTC34, NFAT5, FAM227A

Transcription factor: TIGD1 (tigger transposable element derived 1)
